# Increased CD8+ TEMRA T cell proportion

Organism: Homo sapiens
Source: Human Phenotype Ontology gene annotations

An increased proportion of CD8-positive effector memory RA TEMRA T cells compared to the total number of T cells in the blood. These cells have the phenotype CD45RA-positive, CD45RO-negative, and CCR7-negative.

Genes with this phenotype in their diseases (2):
- SASH3 (SAM and SH3 domain containing 3): immunodeficiency 102 (OMIM:301082, 2/4)
- IRF1 (interferon regulatory factor 1): immunodeficiency 117 (OMIM:620668, 2/2)

Identifier: HP:0500265
Synonyms: Increased proportion of CD8-positive TEMRA T cells; Increased proportion of effector memory CD8-positive, alpha-beta T cells, terminally differentiated
Parent terms: is a Abnormal CD8+ TEMRA T cell proportion; is a Increased memory CD8+ T cell proportion
